Transcription factor: TFAP2B (transcription factor AP-2 beta)
Species: Homo sapiens
Database: ChEA3 tissue library, osteoblast
Content: genes co-expressed with the factor in samples of this tissue

Co-expressed genes (300):
SFRP2, CTD-3051L14.13, SFT2D3, RP11-366M4.17, SAP18P2, MED15P8, NF1P8, RP11-347C12.8, KRT18P3, ST6GAL2, RP11-419C19.1, RPS2P7, PCDHA6, RP11-710M11.1, BNIP3P9, E2F6P4, RASA4CP, CACNA1H, AC104131.1, SNX18P4, CDC27P2, OR5B12, HERC2P11, LAMP3, PCDHA3,
YBX3P1, FAR2P4, GP1BB, NPY1R, FOXB2, SH2D1A, PCDHA5, RP11-250H24.6, RP11-190G13.4, CDX1, PCDHA14, DCLRE1CP1, AC073310.4, TLL1, CTD-2544L4.1, DNM3, GPR25, INPP5F, RP3-477O4.5, AC007312.3, ALOX5AP, EXOC3L2, F2RL2, MESTP4, GLRA4,
CRIPTOP2, SINHCAFP1, RP11-288C17.1, MTATP6P19, RP11-220D10.1, POM121L8P, SEPTIN7P3, BMS1P9, NKX6-2, AC010091.1, DCAF8L2, POTEF, RP4-800M22.4, MMP23A, SPINK5, MMRN1, CALY, RP3-497J21.1, PRB4, TPSG1, RP11-402J6.3, HACD2, BBOX1, MTCO1P55, CHAT,
RP11-578F21.10, IFITM5, CEACAMP1, OR51E1, RP11-754I20.3, PCDHA8, SUMO2P6, CLSTN2, FBLL1, ZSCAN1, DLX1, RP11-216L13.17, PCDHA12, PGBD4P8, ZFP42, IL25, TM6SF1, TLR9, RAB1C, PCDHB2, NDST3, AC003002.4, FABP5P14, RPS4Y2, CLUHP4,
FIBIN, GCNT2P1, RPS4XP15, RP11-498D10.8, TAS2R10, COL4A5, ACHE, RP11-560B16.5, RP11-9D8.1, RP11-326C3.4, CABLES1, TACSTD2, RP11-549L6.2, RP11-106M7.4, FMO6P, COL4A6, DMD, RP11-1223D19.5, MIA, TMEM63C, WDR72, SOWAHB, CALCR, RP11-89B16.2, TRIM71,
FBN2, PKIB, AP000619.5, COL9A2, NLRP2, AFAP1L2, UGT2A1, SLC18A3, MDFI, PAPPA, PBX2P1, STK25P1, PCDHAC1, METTL24, RP5-1056L3.3, SH2D3C, STK10, CTD-2538A21.1, EGLN1P1, RPS26P13, SOX18, SERPINA3, POU3F1, GPR63, RP11-457D20.2,
GPAA1P2, CICP3, FAR2P2, RP11-550F7.1, RP11-257K9.8, ALOX15, SYT16, PCDHAC2, KLF2P1, AC083862.6, RAB11FIP1, RP11-329A14.1, OR2A14, RP11-149F8.3, OR1B1, RP11-96J15.1, GPR26, PPIAP13, MC4R, TNFRSF6B, PCDHA2, ATE1OSP, KLHL4, PCDH7, SERPINF2,
F2R, LYPLA1P3, EVX2, PCDHA7, AC010900.2, HNRNPA1P51, KRT8, SP8, RP11-439I14.1, FILIP1L, RPL26P19, GLIS1, TFEB, C1orf87, YTHDF1P1, CT47A12, SOWAHD, COL6A5, RGPD1, TMEM125, PPP3R2, TBX1, AC087650.1, DDX11L16, SLC7A4,
MMP23B, RP11-359E7.3, TSPAN5, IMPG2, MTX1LP, RASGRP2, GS1-304P7.1, FAR2P1, DCHS2, FNBP1L, ATP2B3, CCR9, LHX8, HIF3A, NF1P7, ACTG2, TNFRSF18, TRIL, RP11-462H3.2, UNC5CL, DND1, RP11-395L14.13, TGFB2, RPL9P25, AC068137.13,
GLT8D2, IGFBP7, RP11-481K9.4, H3P16, TJP3, B4GALNT4, RP11-162O14.1, RP11-162O14.2, SPNS3, OIT3, RP11-187C18.4, PRR15, RP11-290H9.2, KCTD9P2, AP000304.12, ABC12-47964100C23.1, CAMP, POTEE, EIF1P6, PAX4, PCSK1N, TPST2P1, AKAP5, ETDB, ADAD2,
RPL29P33, RP11-621K7.1, RP11-203I16.7, HBE1, RP11-346E8.1, ITGA4, FBLIM1, ZNF177, OLFML2B, RGPD2, NPM1P12, THA1P, MCRIP2P1, GOLGA8S, YRDCP1, SPRY1, CTD-3222D19.2, FRZB, MAGEL2, HMGB3P22, RPL21P5, AC018755.16, PRDM11, RP11-429P3.2, RP11-432B6.3,
LCN12, HRH2, C19orf33, ZSWIM4, POGLUT2, RPS3AP25, DYSF, AC098831.4, ABC13-48559800H2.1, CYTL1, CHORDC2P, KCNH8, PKP2, PEX11G, AC115617.2, BNIP3P4, RASSF4, HESX1, RP11-460E7.8, ADM2, IGFBP2, RNASEH1P2, RP11-20O24.1, MIR1915HG, IGF2BP3
